RNA cap binding (GO:0000339)
Caenorhabditis elegans, WormEnrichr library GO Molecular Function GeneRIF Predicted zscore

Set type: genes predicted for the term from their co-expression with genes already linked to it

Genes (200):
abi-1, acly-2, acs-13, acs-4, ani-1, athp-1, C01F1.6, C06A1.4, C14B1.7, C27D9.1, C32D5.10, C50B6.3, C50E3.5, C50F2.2, cbd-1, cdc-48.1, cdk-2, cdt-2, ced-3, cept-2, cey-2, cey-3, cgh-1, chin-1, chs-1,
clk-2, cpar-1, cpb-3, cpg-1, cpg-2, cye-1, cyp-31A2, cyp-31A3, cyp-31A5, D1044.6, daz-1, deps-1, dgtr-1, dna-2, dog-1, dro-1, duo-1, ect-2, egg-1, egg-2, egg-3, egg-6, elli-1, F13B12.6, F19B10.5,
F26G1.1, F31F6.1, F31F6.2, F31F6.3, F33E11.3, F41H10.3, F43D2.2, F45F2.10, F54E12.2, F56C9.6, gfat-1, gfat-2, gla-3, gld-1, gld-3, gld-4, gldi-5, gln-5, glp-1, gls-1, gsox-1, gtbp-1, H04D03.2, H05L14.2, hat-1,
hcp-1, hcp-4, him-1, hpo-40, hpo-9, hrde-1, icp-1, ifet-1, ima-1, ima-2, imb-3, inpp-4B, K05C4.4, K09D9.12, K11H3.4, K11H3.8, K12D12.5, kca-1, klp-19, let-711, lex-1, lin-36, lin-41, lotr-1, M106.2,
maph-1.2, mask-1, mcm-2, mel-28, memi-1, memi-2, memi-3, mex-1, mex-5, mip-1, mip-2, mre-11, mrp-4, msh-6, mut-7, nefr-1, nemp-1, nmy-2, nos-1, nos-3, npp-14, npp-7, npp-9, ntl-2.2, oma-2,
oops-1, orc-1, par-3, par-4, parp-1, perm-1, plk-3, pod-1, pold-1, pole-1, pqn-59, ptc-1, puf-10, puf-11, puf-3, puf-5, pup-2, R04D3.3, R10H10.7, R119.1, rad-54.L, rbm-26, rcor-1, rga-3, rme-2,
rmh-1, rnp-8, rskn-1, scc-1, scc-3, sel-5, sep-1, slmp-1, smc-4, smc-6, spd-1, sqv-1, sqv-5, sumv-1, T01C3.3, T07C4.3, T19B4.5, T23H2.3, T24D1.3, tbcd-1, tcc-1, tim-1, tpxl-1, uba-2, usp-4,
usp-48, vbh-1, W04A8.6, W06B4.1, wago-1, wago-4, wdr-5.3, wee-1.3, xnd-1, xpf-1, Y102A5C.5, Y41D4B.4, Y43E12A.3, Y48G1BL.5, Y48G1C.8, Y53C12A.11, Y53F4B.9, Y56A3A.16, Y57A10A.31, Y59A8B.21, Y65A5A.2, ZK637.6, ztf-20, zwl-1, zyg-9
